CEP135 (Homo sapiens): relations recorded in MSigDB transcription factor motif sets

CEP135 has its expression controlled by GABPA; GABPB2; JUN; MAZ; RFX1; SPI1; YY1.